# HDX (highly divergent homeobox)

Organism: Homo sapiens
Source: ChEA3 tissue library, lymphatic
Content: genes co-expressed with the factor in samples of this tissue

Co-expressed genes (300):
C3orf38, ANO5, FAM91A3P, TEN1, OS9, ZCCHC17, ZMYND10, AC027682.1, SLC22A4, SMIM26, TMEM258, RP4-777O23.3, FXYD6-FXYD2, NDUFV2, CCDC86, CADM3, GRIP2, TRIOBP, SIGLEC22P, CCPG1, MED8, EIF2B2, REP15, MGAT2, RP11-307N16.6,
TSTD3P, ZNF410, ORC3, YTHDF3, ANKRD20A2P, PIP4P2, SELENON, GTF2IP2, RP11-195F19.5, CWC15, SYNJ2BP-COX16, ULK4P1, RP11-408E5.4, RP4-758J24.4, RP11-213G2.1, CTD-2285G11.1, CR848007.2, PDE4DIPP4, ACSM4, RP11-755J8.1, GXYLT1P4, FAM91A1, BP-2189O9.2, H3P4, RP13-210D15.4,
ZFP92, HAUS2, ZNF883, AK1, RP11-112J1.3, RP1-152L7.5, RFPL1, KIAA1191, RP11-434D12.1, BP-2171C21.2, RP11-844P9.2, ANKRD20A17P, OR4N2, ST6GALNAC6, ULK4P2, UBXN8, ADAM21, CBY1, GIMD1, INTS12, RP11-506K19.1, OOSP1, KIAA1614, FTCDNL1, PPP1R2P2,
VN1R33P, ZBTB45P2, PRSS51, RP13-228J13.10, ZNRF2P2, RP11-17M15.2, FAM74A3, SUGT1, CENPBD1P, EPB41L4A, HOXB7, AC073464.7, SNAPC1, DAQB-331I12.15, OR2A1, CDC123, RP11-244E17.1, CTC-312O10.2, GOLM2, AP005242.1, ST3GAL1P1, RP5-1059H15.1, RP11-266K4.1, RP11-586K12.13, RP11-605P22.1,
RP11-236F9.2, RP11-403I13.4, RP11-69H7.2, NAA60, CH17-13I23.3, DPY19L4, KIAA0040, MMP12, RTL1, UBE2L2, XXBAC-BPG181B23.6, RP11-211N8.3, SRD5A3, BMS1P21, RP11-96L14.7, AC008694.3, GNPNAT1, RP11-104G3.2, CYP4F25P, ELOA, LINC03124, SEPTIN14P19, RP11-403I13.9, RNF2, MOXD2P,
CCDC175, C3orf80, SPAAR, RP3-369A17.2, MTRF1L, C5orf67, GPN1, RP11-23J9.7, TP53TG3D, ANKRD20A9P, PTCHD3P1, TAS2R12P, ILK, FRG2KP, AC000095.12, RP11-553K23.2, AC005255.3, SRGAP2, AC108938.5, TANGO6, BEND7, TTC5, CH17-270A2.2, RP11-250H24.2, RP11-481L19.3,
RPS10P14, AC144568.4, INSL6, IQCF5, SERTM2, RP11-166N6.3, ZNF569, MBL1P, HOXA7, KCTD11, LAP3, TAOK1, LY6G6E, PCBP2, RP5-1173I20.1, TMEM191B, RAB40A, SEC22B, ANKRD20A1, FAM187B2P, RP11-1223D19.1, SCAMP1, RP11-50E11.2, RPSAP65, RP11-458D21.5,
RP13-512J5.1, RP1-172H20.4, RP11-231C14.6, RP11-74M13.5, RP11-340E6.1, SMARCE1P7, MRPL46, RP11-55J15.2, AC025263.3, FAM187A, AC007272.3, AC073135.8, CICP6, PRR34, OR2A9P, ALDH3B1, OR2A42, STPG2, RP3-461F17.3, SMAD1, CCDC196, XXBAC-BPG32J3.20, SNX18P3, ROCK1, SENP8,
HMGN2P27, RP11-294C11.11, AC007283.4, ADRB3, NOS2P4, FGF7P1, RP11-848G14.2, RP13-210D15.9, PPP1R2P1, RPL23AP34, RP11-241F15.7, MGAM2, OR5G4P, OR5AK1P, OR14A2, RP11-474N8.9, OR2C3, FAM161B, DEFB109A, ZNF593, PPP1R2P6, SLC9C2, PKD1L3, RP11-131M6.1, RP11-368M16.7,
APIP, PGA5, RP11-381O7.3, OR5BK1P, GCSHP3, FADS2B, PPP1R2P4, RBBP4P2, DPH3, PFN1P6, PINK1, ZCCHC18, RBMY2EP, HOXA3, HAPSTR1, INHCAP, RP11-1223D19.2, PGA4, RP11-23J9.6, PFN1P3, OR5BA1P, PHF24, RP11-218C23.1, LINC00674, PDPK2P,
BMS1P17, SMIM10L2B, RPL23AP87, AC016582.2, RP11-98F19.1, AL365273.1, RP11-1280N14.3, RP11-58C22.1, ZNF267, AC004381.8, ADAM20P1, CSPG4P5, ATXN3L, BEND3P3, ZP3RP, ST7, RP11-453E17.3, TMEM87A, PPP1R2P10, TULP3P1, OR8T1P, RP4-809F18.1, HEXA, EIF4E2, DUS2,
SULT1A4, TAS2R1, RP11-407P15.1, RP11-788A1.1, LARP7, RP11-145E5.5, CCDC192, BMS1, AC114737.3, RP11-741G21.1, VMA12, RP11-403P17.5, CCDC180, WHR1B, OR6F1, RP11-1036E20.7, RP11-353N4.5, ATP2C2, RNASE2, MISFA, CYP2G1P, CSAG2, DDN, GU182352.1, TMOD3
